# WP732 Serotonin Receptor 2 and ELK SRF GATA4 signaling

Organism: Homo sapiens
Source: miEAA, miRWalk Pathways mature

microRNAs (37):
hsa-let-7b-5p, hsa-miR-1-3p, hsa-miR-101-3p, hsa-miR-122-5p, hsa-miR-1229-3p, hsa-miR-124-3p, hsa-miR-125b-5p, hsa-miR-128-3p, hsa-miR-142-3p, hsa-miR-181a-5p, hsa-miR-186-5p, hsa-miR-18a-3p, hsa-miR-193b-3p, hsa-miR-200b-3p, hsa-miR-21-5p, hsa-miR-22-3p, hsa-miR-23b-3p, hsa-miR-26b-5p, hsa-miR-30c-5p, hsa-miR-32-5p, hsa-miR-320a-3p, hsa-miR-320b, hsa-miR-324-3p, hsa-miR-324-5p, hsa-miR-331-3p,
hsa-miR-335-5p, hsa-miR-340-5p, hsa-miR-34a-5p, hsa-miR-423-3p, hsa-miR-424-5p, hsa-miR-483-5p, hsa-miR-484, hsa-miR-497-5p, hsa-miR-615-3p, hsa-miR-7-5p, hsa-miR-92a-3p, hsa-miR-93-3p
